negative regulation of plasminogen activation
Homo sapiens, Harmonizome dataset GO Biological Process Annotations 2025

Any process that decreases the rate, frequency or extent of plasminogen activation. Plasminogen activation is the process in which plasminogen is processed to plasmin. (Gene Ontology, GO_0010757)

Link: http://amigo.geneontology.org/amigo/term/GO:0010757
Set type: biological process
Association: gene-biological process associations from curated gene annotations
Measurement: association by literature curation

Genes (7):
THBS1, SERPINF2, SERPINE1, SERPINE2, PLAU, CTSZ, PLAT
